# GOBP_NATURAL_KILLER_CELL_CYTOKINE_PRODUCTION

Organism: Mus musculus
Source: MSigDB 2026.2.Mm, GO biological process

natural killer cell cytokine production

Members (8):
Clnk Cd96 Calhm6 Gimap5 Cd160 Cd226 Gimap3 Il21

Exact source: GO:0002370
